Organism: Homo sapiens
Source: Enrichr library Jensen DISEASES
Set type: genes associated with a disease
Resource: http://diseases.jensenlab.org/

Genes (28):
ACAD8 ACAD9 ACADSB ATP5F1E ATRN AUH CLPB CUBN DNAJC19 FBXL4 FKBP14 HMGCL MICOS13 MT-ATP6 MT-ATP8 NAXE NDUFS6 OPA3 PARS2 PGAP2 PMPCB ROGDI SERAC1 TAFAZZIN TIMM50
TMEM126B TMEM70 VARS2

Gene set: 3-methylglutaconic aciduria
